GO term: dioxygenase activity
Species: Candida parapsilosis CDC317
Database: Gene Ontology annotations
Description: Catalysis of the incorporation of both atoms of molecular oxygen (O2) into the substrate.
Identifier: GO:0051213
Parent terms: is a oxidoreductase activity
Child terms with annotated genes: oxidoreductase activity, acting on single donors with incorporation of molecular oxygen, incorporation of two atoms of oxygen (4); 2-oxoglutarate-dependent dioxygenase activity (4)
Aspect: molecular function
Evidence codes: IEA electronic annotation

Genes annotated directly (1):
- GDX1: enables, IEA

Further genes annotated to more specific terms (8):
HDX1, OFD1, CPAR2_214150, CPAR2_104630, CPAR2_101360, CDG1, CPAR2_402210, CPAR2_209190
